cell surface pattern recognition receptor signaling pathway
Homo sapiens, Gene Ontology annotations

The series of molecular signals initiated by a ligand binding to a cell surface pattern recognition receptor (PRR). PRRs bind pathogen-associated molecular pattern (PAMPs), structures conserved among microbial species.

Identifier: GO:0002752
Synonyms: cell surface PAMP receptor signaling pathway; cell surface pathogen receptor signaling pathway; cell surface pattern recognition receptor signalling pathway; cell surface PRR signaling pathway
Parent terms: is a innate immune response activating cell surface receptor signaling pathway; is a pattern recognition receptor signaling pathway
Child terms with annotated genes: cell surface toll-like receptor signaling pathway (33)
Aspect: biological process
Evidence codes: IDA direct assay; IEA electronic annotation; IMP mutant phenotype; NAS non-traceable author statement

Genes annotated directly (13):
- CD14 (CD14 molecule): involved in, IDA (has input TNF) PMID:15294986
- CLEC7A (C-type lectin domain containing 7A): involved in, IDA (occurs in dendritic cell; occurs in macrophage) PMID:19358895; IEA
- COLEC10 (collectin subfamily member 10): involved in, NAS PMID:24174618
- COLEC11 (collectin subfamily member 11): involved in, NAS PMID:24174618
- FCN1 (ficolin 1): involved in, IMP PMID:21037097; NAS PMID:21037097
- FCN2 (ficolin 2): involved in, NAS PMID:17215869
- FCN3 (ficolin 3): involved in, NAS PMID:17215869
- FFAR2 (free fatty acid receptor 2): involved in, IMP PMID:21037097
- LBP (lipopolysaccharide binding protein): involved in, IDA (has input N-palmitoyl-S-[2,3-bis(palmitoyloxy)propyl]-Cys-Ser-Lys-Lys-Lys-Lys; has input S-[2,3-bis(palmitoyloxy)propyl]-Cys-Ser-Lys-Lys-Lys-Lys) PMID:15294986
- MASP1 (MBL associated serine protease 1): involved in, NAS PMID:17215869; NAS PMID:21037097; IDA PMID:22966085; NAS PMID:24174618
- MASP2 (MBL associated serine protease 2): involved in, NAS PMID:17215869; NAS PMID:21037097; IDA PMID:22966085; NAS PMID:24174618
- MBL2 (mannose binding lectin 2): involved in, IDA PMID:22966085
- SYK (spleen associated tyrosine kinase): involved in, IMP (occurs in dendritic cell) PMID:19358895

Complexes and other annotated entities (10):
- CL-LK-MASP1 lectin-protease complex: involved in, NAS PMID:24174618
- CL-LK-MASP2 lectin-protease complex: involved in, NAS PMID:24174618
- FCN1-MASP1 lectin-protease complex: involved in, NAS PMID:21037097
- FCN1-MASP2 lectin-protease complex: involved in, NAS PMID:21037097
- FCN2-MASP1 lectin-protease complex: involved in, NAS PMID:17215869
- FCN2-MASP2 lectin-protease complex: involved in, NAS PMID:17215869
- FCN3-MASP1 lectin-protease complex: involved in, NAS PMID:17215869
- FCN3-MASP2 lectin-protease complex: involved in, NAS PMID:17215869
- MBL2-MASP1 lectin-protease complex: involved in, IDA PMID:22966085
- MBL2-MASP2 lectin-protease complex: involved in, IDA PMID:22966085

Further genes annotated to more specific terms (32):
- RELA (RELA proto-oncogene, NF-kB subunit)
- IRAK2 (interleukin 1 receptor associated kinase 2)
- TLR4 (toll like receptor 4)
- PIK3AP1 (phosphoinositide-3-kinase adaptor protein 1)
- AP3B1 (adaptor related protein complex 3 subunit beta 1)
- CHUK (component of inhibitor of nuclear factor kappa B kinase complex)
- RIPK2 (receptor interacting serine/threonine kinase 2)
- IRF3 (interferon regulatory factor 3)
- TLR2 (toll like receptor 2)
- MAP3K7 (mitogen-activated protein kinase kinase kinase 7)
- NMI (N-myc and STAT interactor)
- TIRAP (TIR domain containing adaptor protein)
- LY96 (lymphocyte antigen 96)
- IRAK1 (interleukin 1 receptor associated kinase 1)
- TICAM2 (TIR domain containing adaptor molecule 2)
- PRKCE (protein kinase C epsilon)
- IRAK4 (interleukin 1 receptor associated kinase 4)
- SCIMP (SLP adaptor and CSK interacting membrane protein)
- TBK1 (TANK binding kinase 1)
- TRIL (TLR4 interactor with leucine rich repeats)
- TNIP2 (TNFAIP3 interacting protein 2)
- S100A14 (S100 calcium binding protein A14)
- OAS1 (2'-5'-oligoadenylate synthetase 1)
- TNIP3 (TNFAIP3 interacting protein 3)
- TRAF6 (TNF receptor associated factor 6)
- NFKBIA (NFKB inhibitor alpha)
- ECSIT (ECSIT signaling integrator)
- TICAM1 (TIR domain containing adaptor molecule 1)
- TRAF3 (TNF receptor associated factor 3)
- TLR5 (toll like receptor 5)
- MYD88 (MYD88 innate immune signal transduction adaptor)
- RAB11FIP2 (RAB11 family interacting protein 2)
